Organism: Homo sapiens
Source: Harmonizome dataset HMDB Metabolites of Enzymes
Set type: metabolite
Association: protein-metabolite associations by manual literature curation
Measurement: association by literature curation

Genes (34):
- APOA1 (apolipoprotein A1)
- APOA4 (apolipoprotein A4)
- APOA5 (apolipoprotein A5)
- APOB (apolipoprotein B)
- APOC3 (apolipoprotein C3)
- APOE (apolipoprotein E)
- CD36 (CD36 molecule (CD36 blood group))
- CEL (carboxyl ester lipase)
- CES1 (carboxylesterase 1)
- CETP (cholesteryl ester transfer protein)
- CPT1A (carnitine palmitoyltransferase 1A)
- CPT1B (carnitine palmitoyltransferase 1B)
- CPT2 (carnitine palmitoyltransferase 2)
- DGAT1 (diacylglycerol O-acyltransferase 1)
- DGAT2 (diacylglycerol O-acyltransferase 2)
- LIPA (lipase A, lysosomal acid type)
- LIPC (lipase C, hepatic type)
- LIPE (lipase E, hormone sensitive type)
- LIPF (lipase F, gastric type)
- LIPG (lipase G, endothelial type)
- LPL (lipoprotein lipase)
- MGLL (monoglyceride lipase)
- MOGAT1 (monoacylglycerol O-acyltransferase 1)
- MOGAT2 (monoacylglycerol O-acyltransferase 2)
- MOGAT3 (monoacylglycerol O-acyltransferase 3)
- MTTP (microsomal triglyceride transfer protein)
- P4HB (prolyl 4-hydroxylase subunit beta)
- PLB1 (phospholipase B1)
- PNLIP (pancreatic lipase)
- PNLIPRP1 (pancreatic lipase related protein 1)
- PNLIPRP2 (pancreatic lipase related protein 2 (gene/pseudogene))
- PNPLA3 (patatin like domain 3, 1-acylglycerol-3-phosphate O-acyltransferase)
- PNPLA4 (patatin like domain 4, phospholipase and triacylglycerol lipase)
- SLC27A1 (solute carrier family 27 member 1)

Set: TG(18:4(6Z,9Z,12Z,15Z)/16:1(9Z)/18:4(6Z,9Z,12Z,15Z))
Link: http://www.hmdb.ca/metabolites/HMDB55405
